# hsa-miR-4262

Organism: Homo sapiens
Source: Harmonizome dataset TargetScan Predicted Nonconserved microRNA Targets
Set type: microRNA
Association: target gene-microRNA associations predicted using nonconserved miRNA seed sequences
Measurement: association by computational motif search

Genes (437):
ZNF844, OGFRL1, ZSCAN23, THOC7, LCTL, LEFTY2, SPP1, ETFBKMT, PARP11, GANC, DARS1, HYAL4, ZNF439, MUC7, ZNF140, HRH1, NR3C1, HEATR3, AHCTF1, TNK1, DYNC2H1, GPRIN3, PSRC1, ANKUB1, KIAA0825,
TMEM45A, TPRX1, SS18L2, IL25, CPOX, SLC38A11, TREML4, TAF1A, PRPF18, BBS7, ADAM28, RFC1, CDKN3, SPTLC1, TET2, ZNF83, SLC3A1, PEX13, SVIP, KCTD3, AK9, PPP5D1P, UBE2D1, DGKH, ATF1,
OXGR1, MORC3, HDIP1, DIRAS3, ZNF479, SLC22A15, PCDHA1, FKBP1A, ARHGEF38, TMEM242, SYT16, OOSP2, RAB3GAP1, TIA1, SSB, EMB, DCLK3, OR51E2, ZNF229, ASPH, ZNF559, KLLN, NSUN7, RAB3IP, EFS,
ZNF382, NUDT19, ZNF823, DCN, ZNF266, G2E3, TGFBRAP1, FAS, AKT3, ZNF781, ZNF14, ARL5B, TMEM14A, SRI, TMEM87B, POMC, ZNF626, ITGA2, KHDC1, DHX29, ACSM2B, DDX60L, PRLR, GTF2H2, H2AZ2,
THUMPD3, CFAP300, ZNF326, DPPA3, TAS2R20, BBIP1, BOLL, IL1RAP, CHMP2B, ACYP1, STARD4, VPS13A, ZNF510, LIG4, EYS, SULT1C2, CD1E, HAO1, LPCAT2, NELFA, CTNNA1, NDUFAF4, TMEM87A, ZMYM1, TNFSF4,
MICU3, ARAP2, IFT57, MELK, IFNA17, PURG, IFT81, DISC1, BAG2, CDCA4, AASDHPPT, DNAJB14, ZNF700, PRSS16, HSD3B1, ZSWIM2, PSMC2, AGT, WDR33, PLET1, MLLT10, IFNA4, HLTF, NOTCH4, RBIS,
SAMD12, GPR83, MRPS35, MAGEA4, NLRP8, PAK6-AS1, EXOC5, MDH1B, PPP2R5C, YPEL1, ZNF780B, UPB1, ZNF594, DDX3Y, ANKEF1, STEAP4, MIA2, ZNF124, IL2, SACS, PRR27, SAMD9L, CCDC144NL, ZFAND4, BCLAF3,
OCIAD1, KMO, FHAD1, MRPL13, AIRIM, MS4A1, NEK2, MRPS16, TTF1, BANK1, WASHC5, ZNF563, ZNF283, PRH2, ZNF441, ZNF217, NRAS, TNFSF11, BCHE, TMEM123, SLC25A32, RIOX2, PER3, NANP, TNFAIP6,
ZNF181, DPY19L1, INPP4A, SLC25A24, AKAP4, PET117, C11orf87, KRABD4, GTF2H2C, DNAH8, FRMD7, ZFP91, CCDC14, LAS1L, NTS, C19orf12, CCDC25, ZNF850, BRAP, CD46, FPR3, DSE, INPP4B, CEP120, C1orf50,
TOM1L1, MTX2, COXFA4L3, FAM3B, AASS, CFAP161, SYNE1, ZNF44, PTPN22, GSTCD, IL22RA2, CDKN2AIP, PLSCR5, ATM, TCERG1, XPNPEP3, RASSF6, MTARC2, DLGAP1, PROM2, TAF5L, PCID2, TSPAN8, TSHR, CEP41,
NCR2, TGFBI, CADPS2, ASAH2, CDS1, CYB561D1, ACP1, VBP1, TMEM26, TECRL, VCAM1, BMP2K, HSPA1L, SLC22A3, DMGDH, OSBPL2, ITPR2, SIAE, COIL, KL, CETN3, CFAP47, MATN3, RUFY2, GTSE1,
PLA2G4A, ZNF799, GPATCH11, CD48, SLC5A8, KIAA0232, SLC4A8, ZNF277, HK2, C12orf56, FUCA1, IPO7, NEMP1, PPP1R3C, PRRG4, TUBAL3, ST6GALNAC3, PDE5A, ZNF443, VCX2, DOCK10, CLDN8, TP63, PLG, SLC35H1,
PHF20L1, SLC5A9, PAXBP1, ONECUT2, PNRC2, VCX3B, LRRFIP1, USH2A, PLXNC1, RNF115, TNFSF10, HOXD3, VCX, VCX3A, ZNF674, CCDC88C, MTAP, RGPD1, STXBP5, MMP7, CCAR1, PSPC1, SLC22A2, DEK, LAMA1,
PSG3, PGPEP1L, PSG5, PSG9, SELENOT, ZKSCAN3, SUCLG2, RAPGEF4, TMEM131, SH2D4A, TMEM33, SEMA3C, CAPRIN1, SPATS2L, OSBPL3, MED20, SCOC, FBXO5, BEX2, HIGD2A, SNX5, ABCA13, CNTNAP3, PLAC8, ZNF440,
PAM, WDR36, CLEC3A, MYH15, PABPC5, TSPYL4, WIF1, FBXO34, KRTAP4-5, CA8, DDX20, DCLK1, COQ2, LOC100130451, FRMD8, ASTN1, STX7, LAPTM4B, CDC20B, GTPBP3, LY75-CD302, ZNF454, GGPS1, WASF1, KNG1,
ZXDC, PF4V1, PSG11, CREB3, CD302, GALNT3, ZNF780A, PUDP, B3GALT1, KDELR3, ZBTB2, CLDN10, CALHM4, TMEM217, ATRN, SORD, GJB6, ZNF396, VCY, SMC6, KIF1B, AFG1L, ZNF677, TSPAN18, SAR1B,
RFC3, VCY1B, SLC35G2, CAMK2D, LEPROT, DPP10, RPAP2, DDO, LEPR, REPS2, CERS3, SPOCK1, GIMAP1, SCAPER, PRR20C, PRR20E, BBS9, PRR20B, SYNRG, SMIM18, PLD1, PRR20D, IRF8, ACMSD, PTPDC1,
PRR20A, ABHD13, HOXA3, TFRC, MFSD8, PCNX4, MTMR1, DHRS9, CLTRN, MAGOHB, TAP2, EXOC2

Link: http://www.targetscan.org/cgi-bin/targetscan/vert_70/targetscan.cgi?mirg=hsa-miR-4262
